# establishment or maintenance of microtubule cytoskeleton polarity

Organism: Candidozyma auris
Source: Gene Ontology annotations
Aspect: biological process
Evidence codes: IEA electronic annotation

Any cellular process that results in the specification, formation or maintenance of polarized microtubule-based cytoskeletal structures.

Genes annotated directly (2):
- B9J08_003034: acts upstream of or within, IEA
- B9J08_002403: acts upstream of or within, IEA

Identifier: GO:0030951
Parent terms: is a microtubule cytoskeleton organization; is a establishment or maintenance of cytoskeleton polarity
